Organism: Sus scrofa
Source: Gene Ontology annotations
Aspect: biological process
Evidence codes: IBA biological aspect of ancestor; IEA electronic annotation

Genes annotated directly (5):
- CTC1 (CST telomere replication complex component 1): involved in, IBA
- DCLRE1B (DNA cross-link repair 1B): involved in, IEA
- STN1 (STN1 subunit of CST complex): involved in, IBA; IEA
- TERF2IP (TERF2 interacting protein): involved in, IBA; IEA
- ZBTB48 (zinc finger and BTB domain containing 48): involved in, IEA

Further genes annotated to more specific terms (14):
- ACD (ACD shelterin complex subunit and telomerase recruitment factor)
- DKC1 (dyskerin pseudouridine synthase 1)
- GAR1 (GAR1 ribonucleoprotein)
- HMBOX1 (homeobox containing 1)
- NOP10 (NOP10 ribonucleoprotein)
- POT1 (protection of telomeres 1)
- PTGES3 (prostaglandin E synthase 3)
- RAD50 (RAD50 double strand break repair protein)
- RPA1 (replication protein A1)
- TEP1 (telomerase associated protein 1)
- TERF1 (telomeric repeat binding factor 1)
- TERT (telomerase reverse transcriptase)
- WRAP53 (WD repeat containing antisense to TP53)
- XRCC5 (X-ray repair cross complementing 5)

GO term: telomere maintenance via telomere lengthening
Any process that contributes to the maintenance of proper telomeric length and structure by affecting and monitoring the activity of telomeric proteins and lengthening the telomeric DNA.
Identifier: GO:0010833
Parent terms: is a telomere maintenance
Child terms with annotated genes: telomere maintenance via telomerase (14)
